congenital bile acid synthesis defect 6
Homo sapiens, Alliance of Genome Resources disease annotations

A congenital bile acid synthesis defect characterized by increased liver enzymes, decreased cholesterol, and increased serum and urine levels of bile acid intermediates that has material basis in homozygous mutation in the ACOX2 gene on chromosome 3p14.

Identifier: DOID:0111067
Synonyms: CBAS6
Parent terms: is a congenital bile acid synthesis defect
Evidence codes: IAGP association of genotype and phenotype

Associated genes (1):
- ACOX2 (acyl-CoA oxidase 2): implicated, IAGP
